Gene set: PMC4613730-srep15215-s2.xls-Each Process Of T lineage-DN- DP TF T1-TF
Species: Homo sapiens
Database: Enrichr library Rummagene signatures
Study: PMC4613730
Set type: gene sets mined from supplementary tables of open-access papers
Resource: https://rummagene.com/

Labelled down (17):
BCL11B, FOXN1, GATA3, ID2, ID3, IKZF1, LEF1, MYB, PATZ1, RUNX1, SATB1, SPI1, STAT5A, TCF12, TCF3, TCF7, TFAP4
